Disease: syndromic X-linked intellectual disability Raymond type
Species: Xenopus laevis
Database: Alliance of Genome Resources disease annotations
Description: A syndromic X-linked intellectual disability characterized by intellectual disability and marfanoid habitus that has material basis in mutation in the ZDHHC9 gene on chromosome Xq26.1.
Identifier: DOID:0060824
Synonyms: MRXSR; syndromic X-linked mental retardation, Raymond type; syndromic X-linked mental retardation, Zdhhc9-related; X-linked syndromic intellectual developmental disorder Raymond type
Parent terms: is a syndromic X-linked intellectual disability
Evidence codes: IEA electronic annotation

Associated genes (2):
- zdhhc9.L (zinc finger DHHC-type containing 9 L homeolog): implicated via orthology, IEA based on ZDHHC9 (Hsa)
- zdhhc9.S (zinc finger DHHC-type containing 9 S homeolog): implicated via orthology, IEA based on ZDHHC9 (Hsa)
